Relations of Homo sapiens ATP2B3 in MSigDB transcription factor motif sets, through Pathway Commons

ATP2B3 has its expression controlled by EBF2; GATA4; HNF1A; HOXA9; LMO2; MEIS1; NHLH1; OR5I1; REPIN1; TCF3; VDR.